Phenotype: decreased size of the heart
Species: Xenopus laevis
Database: Xenbase phenotype annotations
Description: An abnormal reduction in the size of the heart.
Identifier: XPO:0103343
Synonyms: abnormally small heart

Genes whose perturbation gives this phenotype (8):
- adprhl1.L (ADP-ribosylhydrolase like 1 L homeolog): CRISPR PMID:32726316
- adprhl1.S (ADP-ribosylhydrolase like 1 S homeolog): CRISPR PMID:32726316
- capn2.L (calpain 2 L homeolog): CRISPR PMID:37663545; morpholino injection PMID:37663545
- capn2.S (calpain 2 S homeolog): CRISPR PMID:37663545; morpholino injection PMID:37663545
- celf1.L (CUGBP Elav-like family member 1 L homeolog): morpholino injection PMID:27144987
- celf1.S (CUGBP Elav-like family member 1 S homeolog): morpholino injection PMID:27144987
- fzd7.L (frizzled class receptor 7 L homeolog): morpholino injection PMID:23562607
- fzd7.S (frizzled class receptor 7 S homeolog): morpholino injection PMID:23562607
